regulation of double-strand break repair via homologous recombination
Schizosaccharomyces pombe, Gene Ontology annotations

Any process that modulates the frequency, rate or extent of the error-free repair of a double-strand break in DNA in which the broken DNA molecule is repaired using homologous sequences.

Identifier: GO:0010569
Parent terms: is a regulation of DNA recombination; is a regulation of double-strand break repair
Regulates: regulates double-strand break repair via homologous recombination
Child terms with annotated genes: positive regulation of double-strand break repair via homologous recombination (1)
Aspect: biological process
Evidence codes: IGI genetic interaction

Genes annotated directly (1):
- crb2 (DNA repair protein): involved in, IGI with rqh1 PMID:12023299; IGI with top3 PMID:12023299

Further genes annotated to more specific terms (1):
- dsk1 (SR protein-specific kinase Dsk1)
